Organism: Saccharomyces cerevisiae
Source: TFLink, small- and large-scale evidence

Targets (240):
RTP1, DED81, SWI4, ADY2, YMC2, SPO73, REH1, MET6, SPL2, YPP1, LAC1, RPL22A, UTP6, CIT1, HRI1, DSE1, RPL9A, SLS1, RPS9B, TPO1, RPL11B, TY3B-G, MTC1, SSO2, ECM33,
YME2, EKI1, SPB1, ADA2, ACA1, CUS1, RSP5, RAS1, BBP1, RPL11A, MLS1, VHR2, KCC4, CWP2, SVS1, PDR5, YGP1, CUR1, SHM2, CAP1, PRY2, MID2, NIP7, HOL1, HCM1,
NOC3, CLN2, RPL36B, KNS1, VHR1, ALB1, SWI5, SIP4, TUB3, NAG1, TKL1, ALG3, BAP3, XBP1, MNN4, YAT1, MEP3, NUD1, POP3, RPL13B, GAL1, AGP1, PEX28, SED4, PUG1,
ARO9, ENO2, SSK22, PTC2, SKG6, RPS18A, FUR1, RGI1, UBI4, FKS1, TRM13, BNR1, HOF1, RPL37B, BUD8, CTH1, IES5, GIR2, HEM12, CYC3, RPL15A, IME2, NDD1, CFT2, EHT1,
PUT1, GAT1, YMD8, AVL9, TOG1, SCW4, MDH2, SFC1, SLM4, SNG1, AXL2, RPL19A, PDC1, AAC3, YAP1, POT1, MYO4, GLT1, BCH1, EFB1, PRE2, CSI2, CLN1, PFY1, KIN82,
GDS1, GAL10, FKS3, QDR2, TEF4, NET1, FLC2, HEF3, RPS20, COP1, RPL2A, ACS1, IPI3, PMA1, SKM1, KIP1, EXG2, MRS1, MRP13, SCD6, PRX1, CDS1, ARB1, PUS1, SWE1,
TY3A-G, YHM2, DCP2, PRE6, ANT1, CLB2, PYC1, NTC20, GFD2, SGA1, SDH6, SRL1, JHD2, ZPS1, ADD37, TRX1, SOL2, DIT2, SSA1, ATP2, LTE1, RPS26B, DPB11, SSA2, CRH1,
YIG1, CPR4, CDC19, RKI1, MRS3, KIP2, RPL18A, RPL18B, SSA3, ATP7, GLD1, PCK1, ENV9, TRP2, UGA3, EIS1, DSE2, WSC2, BNS1, FRS2, TOS4, CLB6, RRP14, ARO10, PPN1,
PLM2, ATG15, RPS16A, SRO9, PUT3, RNA1, HSL7, PHM8, TOS6, RPS17B, RPL37A, IRC8, RKM3, FMP45, SMI1, PSA1, CKS1, PHO87, LSM4, RPS29A, PCL1, GIC1, RPL28, PRY3, POP6,
ERG6, FRT2, SCW10, RGI2, YHP1, MCD1, CRC1, NRM1, VPS73, TIP1, CSM4, PET9, MNN5, RPL8A, DIT1

Transcription factor: RPD3 (histone deacetylase RPD3)
